HNRNPA1P10 (Homo sapiens): relations recorded in curated interaction databases

HNRNPA1P10 interacts with HNRNPH1 (BioGRID) [PMID 26760575].